abnormality of long bone morphology
Homo sapiens, Harmonizome dataset GWASdb SNP-Phenotype Associations

An abnormality of size or shape of the long bones. (Human Phenotype Ontology, HP_0011314)

Link: http://jjwanglab.org/gwasdb/gwasdb2/gwasdb2/go_trait/HP:0011314
Set type: phenotype
Association: gene-phenotype associations by manual GWAS curation
Measurement: genetic association by data aggregation from genome-wide association and other genetic association studies

Genes (365):
HLA-DRA, IL23R, STAT4, TSBP1, LPP, ATG16L1, NOTCH4, TNXB, BLTP1, OTUD3, ATXN2, ITGAM, HLA-DPA1, ERBB3, BAG6, TAP2, MCCD1, CARINH, HLA-F-AS1, EHMT2, CLEC16A, HLA-DMB, C2, NAA25, CD58,
NKX2-3, ETS1, CTSH, HLA-DQA2, HLA-DQB2, HLA-DRB4, IL13, EVI5, TAGAP, ZGPAT, CFB, TRAF1, TNFRSF1A, TNFSF14, AHI1, TNPO3, LACC1, BTNL2, PUS10, TNIP1, HLA-DQA1, TNFAIP3, GSDMB, CEP43, MST1,
MMEL1, BACH2, GLIS3, ANKRD55, CD86, SIRPG, IL2RA, HLA-DMA, CCR6, CD69, IFIH1, PRKD2, CYP24A1, METTL1, CDSN, PSORS1C1, POU5F1, CTLA4, CBLB, STAT3, SP140, PTPN2, TNFSF15, TCF19, SLC30A7,
KIF1B, BANK1, RNF5, BRD2, NCOA5, SPRED2, PPT2, CDKAL1, ZMIZ1, STAT2, LOC100506459, ITLN1, JAZF1, INAVA, ATXN2L, AGAP2, HORMAD2, SBNO2, DHX16, ICOSLG, AGER, TIMMDC1, MALT1, CD247, CD6,
IGF2, PHRF1, DKKL1, MAPK1, ZNF767P, SKAP2, ICOS, RNASEL, HLA-DPB1, PXK, PLEK, PVT1, ARHGAP31, CD40, CLECL1, CD226, SPATA2, MPV17L2, MERTK, C6orf15, ADAD1, SLC15A2, UBASH3A, BATF, CIMAP1B,
IL7R, CTNNA3, MLANA, ZFP90, LOC100506047, SLC44A4, IL17REL, MACIR, FAM107A, HLA-F, RPS6KB1, KCNMA1, ZBTB46, MANBA, SOX5, PRRC2A, HSPA1L, WHR1, MGAT5, EPS15L1, SKIC2, HCG22, HACE1, PRKRA, SPEF2,
LOC100294145, NELFE, SAE1, AK5, SUMF1, MSH5, MPHOSPH9, MYNN, SNHG28, TMEM39A, CLSTN2, SYK, GRB10, ARHGEF10, GPC5, PVR, ZNF433, KIF21B, VAV2, TRIM31, KANK1, MUCL3, LINC01551, ASAP1, PDZRN4,
CSMD1, LEKR1, NDFIP1, DNAJB11, RAPGEF5, RPL5, RREB1, RELN, FCRL3, NRXN1, MOG, C1GALT1, ALPK2, TRIM2, EGFL6, CHST12, PLCL2, NLRP11, CARMIL1, SLC24A3, TIAM1, TOGARAM2, TLL1, PCSK5, YWHAG,
MET, AXDND1, OPCML, TG, KPNB1, IL12A, LOC100506023, NCKAP5, GPR75-ASB3, SAMD12, VTI1A, POPDC3, POU2F3, FHIT, DDX39B, IMMP2L, HSDL1, ETV6, CDH18, PCDH7, DYSF, DIPK1A, ELMO1, ERBB4, PHACTR2,
HS6ST3, TRIM10, HDAC9, SDCBP2, NXN, TBC1D4, CLDN14, RNF213, PARD3B, TNKS, SMAD3, EFNA5, APBB1IP, MCTP2, CNDP2, GRM7, DGKQ, DPPA2, PKIA, HEMK1, RBMS3, CCHCR1, MAML3, GATC, CYFIP1,
NKAIN2, ALDH1A2, EVA1A, HSD17B2, CD300A, ZNF423, NSD1, CASK, COL27A1, SLIT3, NPHS2, DENND1A, ERG, TGFBR3, LRRC4C, PSORS1C2, ANKRD26P3, GRIK1, NRG1, GALNT17, CTNND2, STX8, E2F5, MAGEB10, TNP2,
RBFOX1, TRAPPC9, ST6GALNAC3, LOC388210, CACNA2D1, CPVL, MUC22, PTCHD1-AS, CPE, KSR2, ARHGEF12, CADM2, MUC21, SYN3, ZBTB20, CRACD, CPNE4, AACS, RIN2, BABAM2, ARHGEF3, TRIM26, ASB3, APOM, DNAAF4,
A2ML1, PLXNA2, CNTN6, ROBO2, OSBP2, NCF4, IL6, EPHA6, SFSWAP, LOC158435, RPS6KA1, ARHGAP17, PPP3CA, ZFP69, IL7, RAB3B, HNRNPLL, RRP1B, ALK, ARMC9, GFI1, AGBL1, KDM4C, TSPAN16, IRAK2,
GRIK4, GIMAP1-GIMAP5, DSCAML1, NOL10, TENM4, CENPM, AGPAT1, CHODL, RSPO2, NPAS3, C1QB, SUSD3, DOCK2, SORBS2, CADPS2, FBXO32, USP8, HPGDS, DNM3, LRRK1, UNC5B, PTGER3, CTNNA2, ICAM3, PDZD2,
CDH11, TTYH2, IL12RB2, HAPLN1, COL25A1, PAK5, TAFA1, MXD1, HDGFL3, DIAPH1, CYB5B, LOC440600, KLRB1, DSCAM, STK39
